Organism: Xenopus tropicalis
Source: Gene Ontology annotations
Aspect: molecular function
Evidence codes: IBA biological aspect of ancestor

Genes annotated directly (2):
- LOC100488020: enables, IBA
- nos1ap: enables, IBA

GO term: nitric-oxide synthase binding
Binding to nitric-oxide synthase.
Identifier: GO:0050998
Synonyms: NOS binding
Parent terms: is a enzyme binding
